Med16
Mus musculus, miEAA, miRTarBase mature

microRNAs (13):
mmu-miR-129-1-3p, mmu-miR-129-2-3p, mmu-miR-129-5p, mmu-miR-1896, mmu-miR-1971, mmu-miR-1981-5p, mmu-miR-3064-5p, mmu-miR-3085-3p, mmu-miR-3110-5p, mmu-miR-3470a, mmu-miR-5101, mmu-miR-5125, mmu-miR-669b-5p
